# GRK3 (G protein-coupled receptor kinase 3)

Organism: Homo sapiens
Source: KEA3, PhosphoSitePlus 2021 library
Content: substrates from PhosphoSitePlus

Substrates (6):
ADRB2, CCR5, OPRD1, OPRL1, SSTR2, TBXA2R
